Relations of Homo sapiens PKIG in curated interaction databases, through Pathway Commons

PKIG interacts with DYNLL1 (BIND/IntAct/BioGRID/HPRD) [PMID 11978406, 32296183]; DYNLL2 (IntAct/BioGRID) [PMID 32296183]; KPTN (IntAct/BioGRID) [PMID 17353931]; MEGF10 (HPRD) [PMID 12421765]; MEOX2 (IntAct/BioGRID) [PMID 25416956]; PRKACA (IntAct/BioGRID) [PMID 17353931, 32707033]; PRKACB (IntAct/BioGRID) [PMID 28514442, 32707033, 33961781]; PRKACG (BioGRID) [PMID 33961781]; RAB25 (IntAct/BioGRID) [PMID 17353931]; RPA3 (IntAct/BioGRID) [PMID 17353931]; TPM2 (IntAct/BioGRID) [PMID 28514442]; TYMS (IntAct/BioGRID) [PMID 28514442, 33961781].